Organism: Homo sapiens
Source: Harmonizome dataset GeneRIF Biological Term Annotations
Set type: biological term
Association: gene-biological term associations from literature-supported statements describing functions of genes
Measurement: association by literature curation

Genes (53):
STAT3, DCAF12, MIR223, MIR125B1, MIR137, MIR29C, RUNX3, MIR124-1, NPAS2, NOS3, KDM5B, MARCHF8, MIR34A, MIR210, MAPT, MICA, MIR21, MIR9-2, NOTCH1, TP53, MIR15A, MIR205, MIR146A, XPC, ZEB2,
CAMTA1, MIR488, MIR9-3, HSP90B1, CDK6, ADRB1, MIR17, MIR200B, MIR31, MIR126, MIR1915, MIR200A, MIR34C, MIR146B, MIR221, MIRLET7E, ARRB1, TTN, IL10, TLR4, ROCK1, MIR222, MIR584, MIR16-1, MIR9-1,
MIR34B, MIR323A, MIR1909

Gene list: mir
